microRNA set: GO0002526 acute inflammatory response
Species: Rattus norvegicus
Database: miEAA, miRWalk GO mature

microRNAs (7):
- rno-miR-130a-3p
- rno-miR-290
- rno-miR-30a-5p
- rno-miR-30b-5p
- rno-miR-30c-5p
- rno-miR-30e-5p
- rno-miR-382-5p
